PMC5824489 F3
Homo sapiens, Enrichr library PFOCR Pathways 2023

Study: PMC5824489
Set type: genes read from a pathway figure of a published paper
Resource: https://pfocr.wikipathways.org/

Genes (9):
AACS, HCRTR2, NEGR1, NOLC1, SIRT2, SIRT3, SIRT6, SIRT7, TBX15
